Phenotype: Multiple suture craniosynostosis
Species: Homo sapiens
Database: Human Phenotype Ontology gene annotations
Description: Craniosynostosis involving at least 2 cranial sutures, where the exact pattern of sutures fused has not been precisely specified.
Identifier: HP:0011324
Synonyms: Multisutural craniosynostosis
Parent terms: is a Craniosynostosis
Child terms with annotated genes: Pansynostosis (2)

Genes with this phenotype in their diseases (10):
- ARVCF (ARVCF delta catenin family member): 22q11.2 deletion syndrome (ORPHA:567, occasional)
- COMT (catechol-O-methyltransferase): 22q11.2 deletion syndrome (ORPHA:567, occasional)
- FGFR2 (fibroblast growth factor receptor 2): Crouzon syndrome (ORPHA:207, very frequent)
- GP1BB (glycoprotein Ib platelet subunit beta): 22q11.2 deletion syndrome (ORPHA:567, occasional)
- HIRA (histone cell cycle regulator): 22q11.2 deletion syndrome (ORPHA:567, occasional)
- JMJD1C (jumonji domain containing 1C): 22q11.2 deletion syndrome (ORPHA:567, occasional)
- RREB1 (ras responsive element binding protein 1): 22q11.2 deletion syndrome (ORPHA:567, occasional)
- SEC24C (SEC24 homolog C, COPII component): 22q11.2 deletion syndrome (ORPHA:567, occasional)
- TBX1 (T-box transcription factor 1): 22q11.2 deletion syndrome (ORPHA:567, occasional)
- UFD1 (ubiquitin recognition factor in ER associated degradation 1): 22q11.2 deletion syndrome (ORPHA:567, occasional)

Further genes annotated to more specific terms (2):
- ERF (ETS2 repressor factor)
- TWIST1 (twist family bHLH transcription factor 1)
